# Cytotoxicity Tests, Immunologic

Organism: Homo sapiens
Source: miEAA, HMDD precursor

microRNAs (3):
hsa-mir-200c, hsa-mir-200b, hsa-mir-217
